Organism: Homo sapiens
Source: Enrichr library Rare Diseases AutoRIF ARCHS4 Predictions
Set type: genes associated with a disease
Resource: https://amp.pharm.mssm.edu/geneshot/

Genes (200):
ABCD1, ADAM15, ADRM1, AHCY, AK2, AKT1, AKT1S1, ALDOA, ANAPC2, ANXA11, AP1B1, APH1A, ARF1, ARFGAP1, ATAD3A, ATG9A, ATP13A1, ATXN2L, AUP1, BAG6, BAX, BCAP31, CANT1, CAPN1, CAPNS1,
CARM1, CCDC71, CCDC86, CDC37, CENPB, CERS2, CHERP, CHMP1A, CHPF2, CLPTM1, CLPTM1L, CLUH, COASY, CORO1B, CPTP, CRTAP, CTDNEP1, CYC1, DAP, DAZAP1, DCAF15, DDX54, DHX37, DNM2, DPP7,
E2F1, EEF2, EIF3B, EIF4G1, EIF4H, EIF5A, ERF, ESRRA, FASTKD4, FLII, GAA, GANAB, GCN1, GNB2, GPAA1, GPS1, GRINA, HDAC1, HDGF, HM13, HNRNPL, HNRNPUL1, HSF1, IFRD2, IMPDH1,
INCENP, INPPL1, INTS1, IRAK1, IRF2BP1, ISOC2, KHSRP, KIAA2013, KLF16, LONP1, LRRC59, MAF1, MAZ, MDH2, MFN2, MGAT4B, MOGS, MRPL12, MRPL37, MRPL4, MYBBP1A, NACC1, NAGLU, NCLN, NDOR1,
NDUFV1, NELFB, NME2, NOC2L, NUCB1, OAZ1, OGDH, OGFR, P4HB, PCNX3, PCYT2, PES1, PHB1, PHF19, PIEZO1, PKM, POLD1, POLR2E, POLRMT, POM121, PPAN, PPIF, PPP4C, PPP6R1, PRCC,
PRELID1, PRKCSH, PRPF19, PRRC2A, PSMD3, PTBP1, PTGES2, PTPA, PYCR1, RAB1B, RAB35, RAB5C, RAD23A, RALY, RAVER1, RBM42, RCC1, REPIN1, RNF167, RNF40, RPL8, RPS6KA4, RPUSD1, SART1, SCAF1,
SCYL1, SDF4, SF3B4, SKIC2, SLC16A3, SLC1A5, SLC25A10, SLC27A4, SLC38A10, SLC39A7, SLC4A2, SLC52A2, SMARCD2, SMG5, SMPD4, SND1, SNRPA, SNRPB, SPR, SRPRA, SSNA1, STIP1, STRN4, SURF4, SYMPK,
SZRD1, TAGLN2, TAOK2, TKT, TMED9, TMEM109, TMEM250, TMEM259, TOMM40, TPD52L2, TRAF7, TRAP1, TRIM28, TUFM, U2AF2, UPF1, USP19, VARS1, WDR5, XAB2, ZDHHC5, ZNF598, ZNF768, ZNF787, ZNF865

Set: Paragangliomas 3
